# cyclin E1-CDK2 complex

Organism: Homo sapiens
Source: Gene Ontology annotations
Aspect: cellular component
Evidence codes: IBA biological aspect of ancestor; IEA electronic annotation; IPI physical interaction

A protein complex consisting of cyclin E1 and cyclin-dependent kinase 2 (CDK2). Cyclins are characterized by periodicity in protein abundance throughout the cell cycle. Cyclin-dependent kinases represent a family of serine/threonine protein kinases that become active upon binding to a cyclin regulatory partner.

Genes annotated directly (3):
- CCNE1 (cyclin E1): part of, IPI PMID:8756624; IBA; IEA
- CDK2 (cyclin dependent kinase 2): part of, IPI PMID:8756624; IEA
- CCNE2 (cyclin E2): part of, IBA

Identifier: GO:0097134
Parent terms: is a cyclin-dependent protein kinase holoenzyme complex
